Set: U4 snRNP
Species: Homo sapiens
Database: Harmonizome dataset GO Cellular Component Annotations 2023
Description: A ribonucleoprotein complex that contains small nuclear RNA U4. (Gene Ontology, GO_0005687)
Link: http://amigo.geneontology.org/amigo/term/GO:0005687
Set type: cellular component
Association: gene-cellular component associations from curated gene annotations
Measurement: association by literature curation

Genes (11):
- SNRPN (small nuclear ribonucleoprotein polypeptide N)
- PRPF31 (pre-mRNA processing factor 31)
- SNRPG (small nuclear ribonucleoprotein polypeptide G)
- SNRPGP15 (small nuclear ribonucleoprotein polypeptide G pseudogene 15)
- SNRPE (small nuclear ribonucleoprotein polypeptide E)
- SNRPB (small nuclear ribonucleoprotein polypeptides B and B1)
- SNRPF (small nuclear ribonucleoprotein polypeptide F)
- DDX39B (DExD-box helicase 39B)
- SNRPD1 (small nuclear ribonucleoprotein D1 polypeptide)
- SNRPD2 (small nuclear ribonucleoprotein D2 polypeptide)
- SNRPD3 (small nuclear ribonucleoprotein D3 polypeptide)
